# normal nuclear import

Organism: Schizosaccharomyces pombe
Source: PomBase single-locus phenotype annotations

A cellular process phenotype observed in the vegetative growth phase of the life cycle in which nuclear import is normal (i.e. indistinguishable from wild type). Nuclear import is the directed movement of any substance into the nucleus; import of all substances or a specific substance may be affected.

Genes whose perturbation gives this phenotype (4):
- pmm1 (phosphomannomutase Pmm1): pmm1-1 (unknown, Not assayed or wild type, microscopy) PMID:11839792
- sar1 (Arf family GTPase SAR1): sar1-1 (amino_acid_mutation, Not assayed or wild type, microscopy) PMID:11839792
- sec31 (COPII-coated vesicle-associated protein Sec31): sec31-1 (amino_acid_mutation, Not assayed or wild type, microscopy) PMID:11839792
- vps4 (AAA family ATPase Vps4): vps4delta (deletion, microscopy) PMID:28242692

Identifier: FYPO:0000516
Synonyms: normal nuclear import during vegetative growth
Parent terms: is a normal nucleocytoplasmic transport
